# Blood Group Incompatibility

Organism: Homo sapiens
Source: Harmonizome dataset HuGE Navigator Gene-Phenotype Associations
Set type: phenotype
Association: gene-phenotype associations by automated GWAS curation
Measurement: genetic association by text-mining

Genes (14):
HLA-B, HLA-DQB1, ACKR1, HLA-DRB1, ITGA2B, UGT1A1, ITGA2, HLA-A, HLA-DRB3, ABO, GP1BA, CD109, HLA-DQA1, RHCE
